Relations of Homo sapiens ASB11 in curated interaction databases, through Pathway Commons

ASB11 interacts with ATP5F1B (BioGRID) [PMID 24337577]; BIK (BioGRID) [PMID 31387940]; CUL5 (BioGRID) [PMID 24337577, 31387940]; DDOST (BioGRID) [PMID 24337577]; ELOB (BioGRID) [PMID 31387940]; ELOC (BioGRID) [PMID 31387940]; ERLIN1 (BioGRID) [PMID 24337577]; GANAB (BioGRID) [PMID 24337577]; PRPS1 (BioGRID) [PMID 24337577]; PSMA2 (BioGRID) [PMID 24337577]; PSMB2 (BioGRID) [PMID 24337577]; PSMC3 (BioGRID) [PMID 24337577]; PSMD11 (BioGRID) [PMID 24337577]; PSMD2 (BioGRID) [PMID 24337577]; RNF7 (BioGRID) [PMID 31387940]; RPN1 (BioGRID) [PMID 24337577]; SLC3A2 (BioGRID) [PMID 24337577]; TRIM66 (BioGRID) [PMID 31753913]; UBC (BioGRID) [PMID 24337577].